19855078-TableS2b
Homo sapiens, Harmonizome dataset GeneSigDB Published Gene Signatures

Study: PMID:19855078
Link: http://genesigdb.org/genesigdb/signaturedetail.jsp?signatureId=19855078-TableS2b
Set type: PubMedID
Association: gene-PubMedID associations by PubMedID of publication reporting gene signature
Measurement: association by data aggregation

Genes (14):
C2CD2 PAX6 SNX6 LAX1 ADCY9 COL27A1 EFNA5 GRIK3 ANGPT1 ARFIP1 INPP4B PIGT TCF7L2 PTPRJ
